PMC6547541-13059 2019 1713 MOESM2 ESM.xlsx-Betw DN-Unnamed 81
Homo sapiens, Enrichr library Rummagene signatures

Study: PMC6547541
Set type: gene sets mined from supplementary tables of open-access papers
Resource: https://rummagene.com/

Labelled down (27):
TRIM26, TRIM25, TGIF2, NME2P1, TICAM1, TTLL3, SOD2, OTUD7B, PBX1, ZC3H12A, YTHDF2, NUCLEOLIN, SSB, NME2, PAWR, YAP1, TANK, TNIP1, TRIM32, SIX2, NFKB2, TCF3, NME1-NME2, TRPV4, TGIF1,
SMARCA4, RAB11B
